# chondroitin sulfate proteoglycan biosynthetic process (GO:0050650)

Organism: Caenorhabditis elegans
Source: WormEnrichr library Coexpression Predicted GO Biological Process 2018
Set type: genes predicted for the term from their co-expression with genes already linked to it

Genes (73):
- fsn-1 (F-box/SPRY domain-containing protein 1)
- dvc-1 (DNA-dependent metalloprotease dvc-1)
- F18E3.10 (Serpentine Receptor, class H)
- meg-1 (Protein meg-1)
- fem-3 (Sex-determination protein fem-3)
- srh-251 (Serpentine Receptor, class H)
- spn-4 (RRM domain-containing protein)
- Y94A7B.11 (Reactive oxygen species modulator 1)
- zif-1 (Zinc finger-interacting factor 1)
- ZK1053.7 (pseudo)
- pos-1 (RNA-binding protein pos-1)
- gna-2 (glucosamine-phosphate N-acetyltransferase)
- gld-3 (Defective in germ line development protein 3)
- air-1 (Aurora kinase)
- tbp-1 (TATA-box-binding protein)
- mex-5 (Zinc finger protein mex-5)
- szy-4 (Suppressor of ZYg-1)
- srh-67 (Serpentine Receptor, class H)
- puf-6 (Pumilio domain-containing protein 6)
- zipt-7.1 (Zinc transporter zipt-7.1)
- tdpt-1 (5'-tyrosyl-DNA phosphodiesterase)
- inx-14 (Innexin-14)
- plk-1 (Serine/threonine-protein kinase plk-1)
- rbx-2 (RING-box protein 2)
- gpd-1 (Glyceraldehyde-3-phosphate dehydrogenase 1)
- oma-1 (CCCH-type zinc finger protein oma-1)
- cpna-3 (VWFA domain-containing protein)
- hxk-1 (Phosphotransferase)
- srh-141 (Serpentine Receptor, class H)
- mex-6 (Zinc finger protein mex-6)
- pal-1 (Homeobox protein pal-1)
- R09D1.13 (Protein kinase domain-containing protein)
- ntp-1 (Nucleoside-triphosphatase ntp-1)
- T09E11.10 (Hexosyltransferase)
- C04B4.2 (EF-hand domain-containing protein)
- cyb-2.1 (G2/mitotic-specific cyclin-B)
- pie-1 (Pharynx and intestine in excess protein 1)
- daf-18 (Phosphatidylinositol 3,4,5-trisphosphate 3-phosphatase and dual-specificity protein phosphatase daf-18)
- cdc-7 (non-specific serine/threonine protein kinase)
- ima-2 (Importin subunit alpha-2)
- srh-289 (Serpentine Receptor, class H)
- fog-2 (F-box domain-containing protein)
- swah-1 (ANK_REP_REGION domain-containing protein)
- ima-1 (Importin subunit alpha-1)
- mel-26 (Protein maternal effect lethal 26;Protein roadkill)
- tsp-12 (Tetraspanin-12)
- snpc-1.2 (SNAPc (Small Nuclear RNA Activating Complex) homolog)
- oma-2 (CCCH-type zinc finger protein oma-2)
- zyg-11 (Early embryogenesis protein zyg-11)
- nos-1 (Nanos-type domain-containing protein)
- sun-1 (Sun domain-containing protein 1)
- mom-2 (Protein mom-2)
- inx-22 (Innexin)
- meg-2 (Protein meg-2)
- meg-4 (J domain-containing protein)
- cutc-1 (Copper homeostasis protein cutC homolog)
- hop-1 (Presenilin hop-1)
- srh-122 (Serpentine Receptor, class H)
- E03H4.3 (N-acetylgalactosaminide beta-1,3-galactosyltransferase)
- marc-3 (E3 ubiquitin-protein ligase marc-3)
- srh-299 (Serpentine Receptor, class H)
- tsen-54 (tRNA-splicing endonuclease subunit Sen54 N-terminal domain-containing protein)
- puf-5 (Pumilio domain-containing protein 5)
- tdc-1 (Tyrosine decarboxylase)
- pgm-3 (Phosphoacetylglucosamine mutase)
- cdc-25.1 (M-phase inducer phosphatase cdc-25.1)
- cyb-2.2 (Cyclin N-terminal domain-containing protein)
- asp-19 (Peptidase A1 domain-containing protein)
- C36A4.4 (putative UDP-N-acetylglucosamine pyrophosphorylase)
- srh-301 (Serpentine Receptor, class H)
- pzf-1 (Paired zinc finger protein 1)
- aka-1 (FYVE-type domain-containing protein)
- srdf-3 (Polyprenal reductase)
